Set: Positive Regulation of Binding (GO:0051099)
Species: Homo sapiens
Database: Enrichr library GO Biological Process 2026
Set type: genes annotated to a Gene Ontology biological process
Resource: http://www.geneontology.org/

Genes (30):
- AKTIP (AKT interacting protein)
- BMP4 (bone morphogenetic protein 4)
- CLN5 (CLN5 lysosomal BMP synthase)
- DDX11 (DEAD/H-box helicase 11)
- DPH3 (diphthamide biosynthesis 3)
- DTX3L (deltex E3 ubiquitin ligase 3L)
- EDF1 (endothelial differentiation related factor 1)
- EGF (epidermal growth factor)
- FOXC1 (forkhead box C1)
- GPSM1 (G protein signaling modulator 1)
- GSK3B (glycogen synthase kinase 3 beta)
- HES1 (hes family bHLH transcription factor 1)
- HMGB1 (high mobility group box 1)
- IDE (insulin degrading enzyme)
- IGF1 (insulin like growth factor 1)
- KDM4D (lysine demethylase 4D)
- MED25 (mediator complex subunit 25)
- MMP9 (matrix metallopeptidase 9)
- NVL (nuclear VCP like)
- PARP9 (poly(ADP-ribose) polymerase family member 9)
- PLAUR (plasminogen activator, urokinase receptor)
- PYHIN1 (pyrin and HIN domain family member 1)
- RAPGEF2 (Rap guanine nucleotide exchange factor 2)
- RARA (retinoic acid receptor alpha)
- SIRT2 (sirtuin 2)
- SKI (SKI proto-oncogene)
- SUMO4 (small ubiquitin like modifier 4)
- TRIM21 (tripartite motif containing 21)
- TXN (thioredoxin)
- USP9X (ubiquitin specific peptidase 9 X-linked)
